pentosyltransferase activity
Candida albicans SC5314, Gene Ontology annotations

Catalysis of the transfer of a pentosyl group from one compound (donor) to another (acceptor).

Identifier: GO:0016763
Synonyms: transferase activity, transferring pentosyl groups
Parent terms: is a glycosyltransferase activity
Child terms with annotated genes: imidazoleglycerol-phosphate synthase activity (1); ATP phosphoribosyltransferase activity (1); amidophosphoribosyltransferase activity (2); nicotinate-nucleotide diphosphorylase (carboxylating) activity (1); orotate phosphoribosyltransferase activity (1); purine-nucleoside phosphorylase activity (2); uracil phosphoribosyltransferase activity (1); tRNA adenosine(64)-2'-O-ribosylphosphate transferase activity (1); purine phosphoribosyltransferase activity (2)
Aspect: molecular function
Evidence codes: IBA biological aspect of ancestor; IEA electronic annotation

Genes annotated directly (1):
- RIT1 (tRNA A64-2'-O-ribosylphosphate transferase): enables, IBA

Genes annotated directly: enables, IEA (4):
HIS7 APT1 MEU1 HPT1

Further genes annotated to more specific terms (7):
- ADE4 (amidophosphoribosyltransferase)
- CAALFM_C107840WA (nicotinate-nucleotide diphosphorylase (carboxylating))
- DUG3 (glutamine amidotransferase subunit)
- FUR1 (uracil phosphoribosyltransferase)
- HIS1 (ATP phosphoribosyltransferase)
- PNP1 (purine-nucleoside phosphorylase)
- URA5 (orotate phosphoribosyltransferase)
